Intermittent migraine headaches
Homo sapiens, Enrichr library DisGeNET

Set type: genes associated with a disease
Resource: https://www.disgenet.org

Genes (94):
ACVRL1 ADA2 AIP AMACR APP C4A CACNA1A CCR1 ENG EPCAM ERAP1 FAN1 FAS GATA1 GATA2 GDF2 GPR101 HLA-B HTR1A IL10 IL12A IL12A-AS1 IL12B IL23R KLRC4
KRAS MEFV MLH1 MLH3 MLX MSH2 MSH6 MT-CO1 MT-CO2 MT-CO3 MT-CYB MT-ND1 MT-ND4 MT-ND5 MT-ND6 MT-TC MT-TF MT-TH MT-TK MT-TL1 MT-TQ MT-TS1 MT-TS2 MT-TV MT-TW
MVK NF2 NLRC4 NLRP3 NOTCH3 PDGFB PEX11B PGK1 PIK3CA PMS1 PMS2 POLG PRRT2 RPL11 RPL15 RPL18 RPL26 RPL27 RPL35 RPL35A RPL5 RPS10 RPS17 RPS19 RPS24
RPS26 RPS27 RPS28 RPS29 RPS7 SCN8A SLC1A3 SLC6A19 SMAD4 SMARCB1 STAT4 TGFBR2 TLR4 TNXB TREX1 TSR2 TWNK UBAC2 VHL
